# Tonne-Kalscheuer syndrome

Organism: Rattus norvegicus
Source: Rat Genome Database disease ontology annotations
Evidence codes: ISO sequence orthology

A syndromic X-linked intellectual disability characterized by global developmental delay, impaired intellectual development, speech delay, and behavioral abnormalities in most patients and variable congenital anomalies in some patients that has material basis in mutation in the RLIM gene on chromosome Xq13.2.

Genes annotated directly (1):
- Rlim (ring finger protein, LIM domain interacting): ISO from OMIM; ISO from ClinVar PMID:25741868

Identifier: DOID:0112042
Synonyms: intellectual developmental disorder with or without hand and foot anomalies, genital anomalies, or congenital diaphragmatic hernia; INTELLECTUAL DISABILITY, X-LINKED 61; MRX61; RLIM-related syndromic intellectual disability; TOKAS; X-linked mental retardation 61
Parent terms: is a syndromic X-linked intellectual disability
